PFOCR Pathway Figure Associations 2024
Organism: Homo sapiens
Source: Harmonizome
Sets of genes/proteins extracted from pathway figures in research publications using optical character recognition, updated for 2024

## PMC10239497__F10
Dissecting specific Wnt components governing osteogenic differentiation potential by human periodontal ligament stem cells through interleukin-6 (Pathway Figure Optical Character Recognition, )
Genes: APC, CTNNB1, FRAT1, LRP5, LRP6

## PMC2330263__F2
Integration of Progesterone Receptor Action with Rapid Signaling Events in Breast Cancer Models (Pathway Figure Optical Character Recognition, )
Genes: CCND1, GRB2, SRC

## PMC2635340__F2
Kinetic Scheme for the 5-HT1AR and 5-HT2AR mediated MAP kinase activation pathway (Pathway Figure Optical Character Recognition, )
Genes: APC, CAT, PIR, PLAT

## PMC10963904__F4
Metabolic map of the L‐methionine synthesis pathway of E (Pathway Figure Optical Character Recognition, )
Genes: CIT, MAL, THRA

## PMC10816924__F7
KLF10 in cardiac fibrosis (Pathway Figure Optical Character Recognition, )
Genes: BAX, BCL2, HDAC1, IL9, KLF10, PTTG1

## PMC3048826__F8
Hsp72 regulates oxidative stress-induced HMGB1 cytoplasmic translocation and release (Pathway Figure Optical Character Recognition, )
Genes: HDAC1, HMGB1, LAMP2

## PMC2663399__F5
DNA Damage Tolerance: When It's OK to Make Mistakes (Pathway Figure Optical Character Recognition, )
Genes: ATR, ATRIP, PCNA, RAD18

## PMC10915131__F6
Working model for the role of the mechanistic target of rapamycin complex 1 (mTORC1) and its regulated macroautophagy in the induction of cardiomyocyte necroptosis by large doses of isoproterenol (ISO) (Pathway Figure Optical Character Recognition, )
Genes: MLKL, RIPK1, RIPK3, TFEB

## PMC2824768__F4
Entry into an ICL repair pathway depends on the mode of recognition (Pathway Figure Optical Character Recognition, )
Genes: DDR2, MPG, REV1, XPC

## PMC10917983__F2
Biogenesis and mechanism of miRNAs (Pathway Figure Optical Character Recognition, )
Genes: AGO2, DGCR8, DROSHA, PAN2, PAN3, XRN1

## PMC10296498__F1
IL-33/ST2 signaling pathway activation (Pathway Figure Optical Character Recognition, )
Genes: IL33, MYD88, TAB2, TOLLIP, TRAF6

## PMC1828075__F2
Diagram showing several factors involved in lens development (Pathway Figure Optical Character Recognition, )
Genes: BMP4, BMP7, FOXE3, PROX1, SIX3

## PMC10534805__F9
Lonicera Caerulea Juice Alleviates Alcoholic Liver Disease by Regulating Intestinal Flora and the FXR-FGF15 Signaling Pathway (Pathway Figure Optical Character Recognition, )
Genes: CYP7A1, MUC2, MUC4, PPARA, TG

## PMC11076710__F9
Nrf2/ARE signaling pathway, mitochondrial ROS, and NLRP3 inflammasome in renal tubular epithelial cells under high lipid conditions (Pathway Figure Optical Character Recognition, )
Genes: KEAP1, NLRP3, NQO1

## PMC10706592__F1
TRAIL signaling pathway (Pathway Figure Optical Character Recognition, )
Genes: BAX, BID, FADD, XIAP

## PMC10377042__F2
Potential Influence of Uremic Toxins on the Homeostasis of Bones and Muscles in Chronic Kidney Disease (Pathway Figure Optical Character Recognition, )
Genes: AHR, OAT, PTH, UCP1

## PMC11079205__F1
Bone remodeling is a dynamic process that is completed with the participation of BMU (Pathway Figure Optical Character Recognition, )
Genes: IGF1, MSC, PTH

## PMC10281733__F10
LPS-antagonist potential of Q3G on pulmonary injury (Pathway Figure Optical Character Recognition, )
Genes: BAX, GSDMD, NLRP3, TLR4

## PMC11079205__F3
GLP-1 effects on bone (Pathway Figure Optical Character Recognition, )
Genes: FAS, GAB2, RUNX2

## PMC2808370__F7
Possible mechanism by which Wnt determines the specificity of signalling pathway (Pathway Figure Optical Character Recognition, )
Genes: APC, CTNNB1, DKK1, LRP6, RHO, WNT3A

## PMC2268064__F2
Signalling pathways leading to the phosphorylation and inhibition of glycogen synthase kinase 3 (GSK3) (Pathway Figure Optical Character Recognition, )
Genes: EGF, GRB2, MTOR, PDK1

## PMC1698636__F6
F igure 6.– (Pathway Figure Optical Character Recognition, )
Genes: CDC34, LRG1, SDS

## PMC2265304__F1
Idiopathic Pulmonary Fibrosis: Aberrant Recapitulation of Developmental Programs? (Pathway Figure Optical Character Recognition, )
Genes: SMAD1, SMAD2, SMAD3, SMAD4, SMAD5

## PMC1781473__F3
Exploitation of Eukaryotic Ubiquitin Signaling Pathways by Effectors Translocated by Bacterial Type III and Type IV Secretion Systems (Pathway Figure Optical Character Recognition, )
Genes: NEDD8, TAB1, TAB2, TAB3, TRAF6

## PMC10143579__F1
Brain Kynurenine Pathway Metabolite Levels May Reflect Extent of Neuroinflammation in ALS, FTD and Early Onset AD (Pathway Figure Optical Character Recognition, )
Genes: ACMSD, KMO, KYNU, QPRT

## PMC10568034__F2
Manner in which the studied product acts on the Wnt pathway in lung cancer (Pathway Figure Optical Character Recognition, )
Genes: APC, CTNNB1, TF

## PMC2634987__F1
The GEP100-Arf6 pathway to invasion (Pathway Figure Optical Character Recognition, )
Genes: ARF6, EGF, EGFR

## PMC11063389__F2
Therapeutic targets and inhibitors targeting JAK2/STAT3 signaling pathway for TNBC treatment (Pathway Figure Optical Character Recognition, )
Genes: GAA, JAK2, STAT3

## PMC10928192__F1
TNF/TNFR1 signalling through complex I (Pathway Figure Optical Character Recognition, )
Genes: RIPK1, TAB2, TNF, TRADD, TRAF2

## PMC11232665__F4
Metformin likely acts on intervertebral disc degeneration through SIRT-related signalling pathways (Pathway Figure Optical Character Recognition, )
Genes: PINK1, SIRT1, SIRT3, SOD2

